Organism: Sus scrofa
Source: Gene Ontology annotations
Aspect: biological process
Evidence codes: IEA electronic annotation

Genes annotated directly (2):
- CCKAR (cholecystokinin A receptor): involved in, IEA
- CCK (cholecystokinin): involved in, IEA

GO term: cholecystokinin signaling pathway
A G protein-coupled receptor signaling pathway initiated by cholecystokinin binding to its receptor on the surface of a target cell, and ending with the regulation of a downstream cellular process, e.g. transcription.
Identifier: GO:0038188
Synonyms: CCK signaling
Parent terms: is a G protein-coupled receptor signaling pathway
